Set: lipopolysaccharide A
Species: Homo sapiens
Database: Harmonizome dataset CTD Gene-Chemical Interactions
Link: http://ctdbase.org/detail.go?type=chem&acc=C082161
Set type: chemical
Association: gene-chemical associations by manual literature curation
Measurement: association by literature curation

Genes (12):
HMOX1, IRAK1, BDKRB1, IL1B, NFE2L2, IRF3, TLR4, ESRRA, PTGS2, FTH1, ACADM, TNF
